Hematopoietic cell:Undefined
Homo sapiens, Enrichr library CellMarker Augmented 2021

Set type: marker genes of a cell type
Resource: http://biocc.hrbmu.edu.cn/CellMarker/

Genes (98):
- ACAP1 (ArfGAP with coiled-coil, ankyrin repeat and PH domains 1)
- AIF1 (allograft inflammatory factor 1)
- ALOX5AP (arachidonate 5-lipoxygenase activating protein)
- AOAH (acyloxyacyl hydrolase)
- APBB1IP (amyloid beta precursor protein binding family B member 1 interacting protein)
- ARHGAP15 (Rho GTPase activating protein 15)
- ARHGAP25 (Rho GTPase activating protein 25)
- ARHGAP30 (Rho GTPase activating protein 30)
- ARHGAP9 (Rho GTPase activating protein 9)
- BIN2 (bridging integrator 2)
- C11orf21 (chromosome 11 open reading frame 21)
- C16orf54 (chromosome 16 open reading frame 54)
- C1orf162 (chromosome 1 open reading frame 162)
- CCR5 (C-C motif chemokine receptor 5)
- CD2 (CD2 molecule)
- CD244 (CD244 molecule)
- CD300A (CD300a molecule)
- CD37 (CD37 molecule)
- CD48 (CD48 molecule)
- CD52 (CD52 molecule)
- CD53 (CD53 molecule)
- CD69 (CD69 molecule)
- CD84 (CD84 molecule)
- CR1 (complement C3b/C4b receptor 1 (Knops blood group))
- CTSS (cathepsin S)
- CYTH4 (cytohesin 4)
- CYTIP (cytohesin 1 interacting protein)
- DOCK2 (dedicator of cytokinesis 2)
- DOCK8 (dedicator of cytokinesis 8)
- DOK2 (docking protein 2)
- DPEP2 (dipeptidase 2)
- EVI2A (ecotropic viral integration site 2A)
- EVI2B (ecotropic viral integration site 2B)
- FGD2 (FYVE, RhoGEF and PH domain containing 2)
- FGR (FGR proto-oncogene, Src family tyrosine kinase)
- GBP5 (guanylate binding protein 5)
- GIMAP1 (GTPase, IMAP family member 1)
- GIMAP2 (GTPase, IMAP family member 2)
- GIMAP4 (GTPase, IMAP family member 4)
- GIMAP5 (GTPase, IMAP family member 5)
- GIMAP6 (GTPase, IMAP family member 6)
- GMFG (glia maturation factor gamma)
- GPR174 (G protein-coupled receptor 174)
- GPR183 (G protein-coupled receptor 183)
- GPR65 (G protein-coupled receptor 65)
- GVINP1 (GTPase, very large interferon inducible pseudogene 1)
- HCLS1 (hematopoietic cell-specific Lyn substrate 1)
- IKZF1 (IKAROS family zinc finger 1)
- IL10RA (interleukin 10 receptor subunit alpha)
- IL12RB1 (interleukin 12 receptor subunit beta 1)
- IL16 (interleukin 16)
- IL2RG (interleukin 2 receptor subunit gamma)
- ITGAL (integrin subunit alpha L)
- ITGAX (integrin subunit alpha X)
- ITGB2 (integrin subunit beta 2)
- ITK (IL2 inducible T cell kinase)
- JAML (junction adhesion molecule like)
- KLHL6 (kelch like family member 6)
- LAIR1 (leukocyte associated immunoglobulin like receptor 1)
- LAPTM5 (lysosomal protein transmembrane 5)
- LCP2 (lymphocyte cytosolic protein 2)
- LILRB2 (leukocyte immunoglobulin like receptor B2)
- LST1 (leukocyte specific transcript 1)
- MYO1F (myosin IF)
- MYO1G (myosin IG)
- NCF1 (neutrophil cytosolic factor 1)
- NCF4 (neutrophil cytosolic factor 4)
- NCKAP1L (NCK associated protein 1 like)
- P2RY10 (P2Y receptor family member 10)
- P2RY8 (P2Y receptor family member 8)
- PARVG (parvin gamma)
- PIK3CG (phosphatidylinositol-4,5-bisphosphate 3-kinase catalytic subunit gamma)
- PIK3R5 (phosphoinositide-3-kinase regulatory subunit 5)
- PLEK (pleckstrin)
- PSTPIP1 (proline-serine-threonine phosphatase interacting protein 1)
- PTPN22 (protein tyrosine phosphatase non-receptor type 22)
- PTPN7 (protein tyrosine phosphatase non-receptor type 7)
- PTPRC (protein tyrosine phosphatase receptor type C)
- RASAL3 (RAS protein activator like 3)
- RCSD1 (RCSD domain containing 1)
- SAMSN1 (SAM domain, SH3 domain and nuclear localization signals 1)
- SASH3 (SAM and SH3 domain containing 3)
- SELL (selectin L)
- SELPLG (selectin P ligand)
- SLA (Src like adaptor)
- SLAMF1 (signaling lymphocytic activation molecule family member 1)
- SLAMF6 (SLAM family member 6)
- SNX20 (sorting nexin 20)
- SPN (sialophorin)
- TAGAP (T cell activation RhoGTPase activating protein)
- TIPE2 (TNF alpha induced protein 8 like 2)
- TMC8 (transmembrane channel like 8)
- TNFRSF1B (TNF receptor superfamily member 1B)
- TNFSF8 (TNF superfamily member 8)
- TRAF3IP3 (TRAF3 interacting protein 3)
- TYROBP (transmembrane immune signaling adaptor TYROBP)
- WAS (WASP actin nucleation promoting factor)
- WDFY4 (WDFY family member 4)
